Disease: ankyloblepharon-ectodermal defects-cleft lip/palate syndrome
Species: Rattus norvegicus
Database: Rat Genome Database disease ontology annotations
Description: An ectodermal dysplasia that is characterized by ankyloblepharon filiforme adnatum and cleft lip and palate, and that has material basis in heterozygous mutation in the tumor protein p63 (TP63) gene on chromosome 3q27.
Identifier: DOID:0090119
Synonyms: AEC syndrome; ANKYLOBLEPHARON-ECTODERMAL DEFECTS-CLEFT LIP/PALATE; Ankyloblepharon-Ectodermal Defects-Cleft Lip and Palate Syndrome; Ankyloblepharon-Ectodermal Defects-Cleft Lip-Cleft Palate; Hay-Wells syndrome; Hay-Wells syndrome dominant form
Parent terms: is a autosomal dominant disease; is a ectodermal dysplasia; is a cleft palate; is a Eye Abnormalities; is a cleft lip
Evidence codes: ISO sequence orthology; ISS sequence or structural similarity

Genes annotated directly (1):
- Tp63 (tumor protein p63): ISO from OMIM; ISO from ClinVar PMID:10535733; ISO PMID:11159940; 2 more
